Organism: Canis lupus familiaris
Source: Gene Ontology annotations
Aspect: biological process
Evidence codes: IEA electronic annotation

Genes annotated directly: involved in, IEA (4):
- TERT (telomerase reverse transcriptase)
- NABP2 (nucleic acid binding protein 2)
- ZNF827 (zinc finger protein 827)
- ACD (ACD shelterin complex subunit and telomerase recruitment factor)

GO term: establishment of protein localization to telomere
The directed movement of a protein to a specific location in the telomeric region of a chromosome.
Identifier: GO:0070200
Synonyms: establishment of protein localisation to telomere; establishment of protein localization to chromosome, telomeric region
Parent terms: is a establishment of protein localization to chromosome
